microRNA: hsa-miR-1277-3p
Species: Homo sapiens
Database: ENCORI (starBase), predicted sites supported by Argonaute CLIP-seq

Targets (202):
NIN, SAT2, PHC3, ETAA1, DENND5B, JAG2, TOX3, FBXO28, SIK3, SLC4A7, SLAIN2, IPO8, SERTAD2, ABL1, SMC2, IFIT5, TRIP11, ATXN1, VPS37B, WASL, ADIPOR2, MRFAP1, GNAI1, CBR1, RORA,
FBXW11, PRKACB, ADAM10, PYURF, ATG12, ZBTB5, SFT2D3, FZD8, CBL, STOM, ZKSCAN1, FUBP3, DAG1, CLIC4, SLC26A2, PCNP, SPTLC2, USP22, SPRED1, ADGRF5, APPBP2, IGFBP4, TSPYL4, HIBADH, ATP1A2,
PURB, MRPL27, MCL1, PSMD7, SLC5A3, BDKRB2, PBX3, RTN3, PDPN, MACIR, BLOC1S6, SPTSSB, PI4K2B, ANAPC16, MLX, GLUD1, ANKFY1, NAV1, ATG16L1, RHOQ, PIGY, ERG28, TANK, ST13, SATB2,
ALPK3, WWTR1, GSK3B, ANKHD1-EIF4EBP3, FRS2, AC007192.1, SOX4, TSPYL5, PKNOX1, STK35, RXRA, TFB1M, SRSF8, FOXK1, TSKU, IER5, ZFAND5, SLC25A23, KDM6B, RUBCN, CTPS1, NDRG2, MEGF10, ARHGAP5, CDK19,
INSIG1, GPR132, PTOV1, DHX40, SEPTIN9, PIK3R2, BMP4, HNRNPA3, DNAJC1, SFPQ, SOX13, MIA-RAB4B, CPSF2, FGF2, INPP5A, MSH3, DDHD2, SLC17A5, HACD3, RBMS2, TES, ATP11B, TMEM106B, UBE2J1, KDM6A,
PDPK1, TNKS2, CTDSPL, CD2AP, STEAP2, EDIL3, GCNT2, SF3B2, MED22, TSPAN14, BZW1, BRWD1, EP400, PHACTR2, TTL, STYK1, PLEKHA1, ANLN, U2SURP, PTGES3, FOXO1, COX15, DNAJA2, SYNJ2BP, GSDME,
HERPUD1, ATP2B2, SIK1, UBALD1, RAB40B, UTRN, ING5, CAPZA1, PALS1, STMN1, ZNF697, POM121C, POLDIP3, BTN2A2, GNA13, TBL1XR1, RBM47, SLC2A3, MRTFB, SCRN3, CBX1, AL135905.2, ZCCHC3, TMF1, DGCR2,
SEC61A1, ZCCHC14, NPRL3, ZBTB4, SETD7, UPF1, ENAH, IL6R, RAB4B, PSMB5, STAT1, VANGL1, STAU1, SMARCC2, PHKA1, PHB1, RFWD3, LAMC1, DHFR, DCN, PTP4A1, ATP11C, CBX2, ZMYND8, STK26,
ANKHD1, ARL6IP1
